Gene list: Increased serum pyruvate
Species: Homo sapiens
Database: Enrichr library DisGeNET
Set type: genes associated with a disease
Resource: https://www.disgenet.org

Genes (15):
BCS1L, TWNK, MT-TP, PNPLA8, MT-TK, ACAT2, MT-TI, PDHX, UQCRC2, PC, MT-TL1, AIFM1, MPC1, LDHA, MT-TF
